omeprazole
Homo sapiens, DSigDB

Evidence: approved drug, PubChem bioassay activity

Targets (25):
- ATP4A (ATPase H+/K+ transporting subunit alpha)
- HPGD (15-hydroxyprostaglandin dehydrogenase): Potency 28.1838 uM
- VDR (vitamin D receptor): Potency 2.6679 uM; Potency 39.8107 uM; Potency 89.1251 uM
- ATP4B (ATPase H+/K+ transporting subunit beta)
- AHR (aryl hydrocarbon receptor): AhR Potency (uM) 21.1317 uM; AhR Potency (uM) 22.2637 uM; Potency 47.9658 uM
- CHRM4 (cholinergic receptor muscarinic 4)
- CYP2C19 (cytochrome P450 family 2 subfamily C member 19): Potency 2.5119 uM
- PPARG (peroxisome proliferator activated receptor gamma)
- CYP2C9 (cytochrome P450 family 2 subfamily C member 9)
- MCL1 (MCL1 apoptosis regulator, BCL2 family member): IC50 3.14481 uM
- NR3C1 (nuclear receptor subfamily 3 group C member 1)
- HSPB1 (heat shock protein family B (small) member 1): Ratio Potency (uM) 30.5293 uM; Potency 48.3857 uM
- NFE2L2 (NFE2 like bZIP transcription factor 2): Ratio Potency (uM) 12.5198 uM; Potency 16.7842 uM; Potency 17.0189 uM; Ratio Potency (uM) 20.3345 uM
- CYP1A2 (cytochrome P450 family 1 subfamily A member 2)
- GFER (growth factor, augmenter of liver regeneration)
- PLK1 (polo like kinase 1): Potency 23.7781 uM
- CYP3A4 (cytochrome P450 family 3 subfamily A member 4): Potency 10.0 uM
- ABCB1 (ATP binding cassette subfamily B member 1)
- AR (androgen receptor): AR Potency (uM) 33.4915 uM
- TRHR (thyrotropin releasing hormone receptor)
- MPI (mannose phosphate isomerase)
- CBX1 (chromobox 1): Potency 14.1254 uM
- CYP2D6 (cytochrome P450 family 2 subfamily D member 6 (gene/pseudogene))
- MAPT (microtubule associated protein tau): Potency 22.3872 uM; Potency 31.6228 uM
- BAZ2B (bromodomain adjacent to zinc finger domain 2B): Potency 31.6228 uM
